Organism: Homo sapiens
Source: Harmonizome dataset DepMap CRISPR Gene Dependency
Set type: cell line
Association: gene-cell line associations by sensitivity of cell line to gene knockdown
Measurement: relative cell proliferation

Genes (383):
TRUB1, EGR3, NUTM1, TRMT2B, SLC4A4, PAX9, CDH11, EIF2AK3, ZCCHC2, IRS4, GJC1, CEP41, OR4K2, RAB40B, FBXO28, ZBTB38, THAP10, SKIDA1, DACH1, APLP1, HOXC11, MMADHC, DMAC2, TGFB2, RARRES2,
SIRT1, PSENEN, FOXA2, NPDC1, PEX5L, MYCN, TAF11, NDUFAF5, TCHP, MAZ, TJP1, ZNF100, KCNJ2, C6orf136, C20orf202, NHEJ1, RPEL1, PIK3IP1, ZNF141, SET, PAPOLA, OTP, UTS2, HDDC3, TUB,
TCTN3, KRTAP15-1, MACIR, TATDN2, INPP5E, UCHL3, PIGB, EVA1A, PUS1, CBR4, ZNF532, COA1, FREY1, ZDHHC23, SLC25A19, ZNF551, MGST2, NUBPL, FZD2, LCE3D, TRMT1, CDV3, TBC1D9, SDHAF3, DMAC1,
NAT14, CUEDC1, DNAJC13, KDM3A, LIPT1, CIMIP5, ARID5B, VMAC, ZNF479, CSPG4, DND1, ERLIN2, MRPL52, MSI2, EZH2, ARMC9, CDPF1, FOXRED1, NDUFAF6, SLC25A39, PRKCE, RAB33B, SOX4, IER5L, CEP120,
DOT1L, GRIN2A, DKK2, EDN1, THAP4, NFU1, CHRNA5, KMT2A, HMGB2, MADCAM1, KRTAP19-4, WDR89, ACAD9, REXO2, ZNF749, OSGEPL1, PSG6, MDM4, UIMC1, MORF4L1, CCAR2, TMEM100, FOSL2, FDX1, TMEM64,
ACTR5, PALM, CXorf38, TRIM11, HIBADH, PDSS2, ADCY3, C11orf16, RAD51B, BNC2, HOXA3, FH, DEPDC1, KIR2DL1, CYS1, SYT2, APOLD1, TM6SF1, SUMO1, ZSWIM7, DYRK1A, OXSM, ZMYM2, HEXD, MRPL13,
MSX1, KRTDAP, ATRX, NCSTN, PET117, NSUN3, CYP39A1, TRA2A, NDUFAF2, ZFP64, RNASEH2A, SFR1, NARS2, KRTAP17-1, JMJD4, HADHA, ID4, JADE3, SLC25A13, CLEC18A, TMEM170B, COL18A1, KHDRBS1, ESPN, ZNF292,
RASIP1, MTG1, XRCC4, ATF5, USP35, SLX9, C2CD4A, TAF4, HCN2, RDH11, PHF13, POC1A, YAF2, NDUFA5, IBA57, RNASEH2C, NME3, COX16, APEX2, ANHX, ZNF124, TIRAP, NDUFA10, POLG2, TMEM70,
SYCE1L, NDUFAF7, YBEY, SMARCD1, PTRH1, CPLX1, HCN3, GPANK1, TSPAN4, UQCC1, DENND2D, EED, C3orf22, SCO2, GPR151, COX18, ATP2B1, GRSF1, HIGD2A, UGT1A3, MAN1C1, HMGXB3, FASTKD5, FBXO47, PRL,
PDE12, SMARCC1, IDH1, CRIP2, NDUFS3, NDUFB5, TCF25, UQCC2, NDUFA1, DLX5, NEU2, CARS2, GHRL, ATP1B3, NBPF3, NDUFV2, KIF13A, H4C16, RAD23B, POLE4, SLC25A51, KAT7, COA6, PPM1H, KRTAP20-1,
TASP1, POLG, GOLGA6D, CCDC74A, FBXL2, FTL, PLG, PPM1D, CEP63, NDUFS7, OR5D14, AMBN, KRTAP19-3, LRRC38, DARS2, BABAM2, MTERF4, ZNF773, ATXN2, NDUFB11, ZMYND8, OR2B6, CAMKK2, CHFR, PLCB3,
C10orf88, VCF2, IFIT5, SLC30A9, KRTAP19-8, RCBTB2, PIP, GNAQ, PHC1, MKRN3, SYCP3, CHD6, GPR6, CMYA5, NKX2-8, TFB1M, C19orf73, MRM2, KIAA2013, PRKX, SCLT1, KLHL2, TRIM50, TAF13, COL5A1,
APOC3, GFM2, COQ5, TMEM126B, APOC1, PPM1G, MRPS17, CLUH, NDUFB2, NDUFV1, HHAT, LIN7B, CCNDBP1, CELF6, MRPS30, IRF2BPL, HTR1B, DDX1, CCDC121, RING1, KRTAP10-8, MEN1, MPZL1, MCAT, TRIT1,
TSPAN7, ERP29, CDC25A, OR2T12, TMEM213, DDX31, NDUFC1, HES7, NPTX1, GADD45GIP1, COX14, PIM3, OR52B2, SDHA, MIPEP, TMEM242, PFKL, GCSH, USP17L13, HBZ, TOMM5, PHF2, SCAF4, SRSF9, ZNF34,
RIF1, GUSB, MRPS28, PFKM, CDIN1, GNG5, SLC31A1, TP53AIP1, LRRC37A3, ZNF829, TIMMDC1, MRPL47, NTHL1, TMEM87A, EXOC7, ACCS, REN, H3C2, KRTAP13-1, HCCS, HRAS, EMP1, PET100, OR1E2, MRPS7,
MATR3, BTN2A2, DLD, MRPS9, RNASEH2B, MCTP1, MX1, CDADC1

Gene set: RPMI2650
Head and Neck Squamous Cell Carcinoma cell line (Cancer Dependency Map)
Link: https://depmap.org/portal/cell_line/ACH-001385
